Disease: gonadoblastoma
Species: Drosophila melanogaster
Database: Alliance of Genome Resources disease annotations
Description: A cell type benign neoplasm that is composed_of a mixture of gonadal elements, such as large primordial germ cells, immature Sertoli cells or granulosa cells of the sex cord, and gonadal stromal cells (which comprises the granulosa, theca, and fibrocyte cells).
Identifier: DOID:3301
Synonyms: gonadoblastomas
Parent terms: is a cell type benign neoplasm; is a endocrine organ benign neoplasm; is a blastoma; is a 46,XY complete gonadal dysgenesis; is a Germ Cell and Embryonal Neoplasms; is a Gonadal Tissue Neoplasms
Evidence codes: IEA electronic annotation

Associated genes (12):
- Alp12 (Alkaline phosphatase 12): implicated via orthology, IEA based on PHO8 (Sce)
- Alp11 (Alkaline phosphatase 11): implicated via orthology, IEA based on PHO8 (Sce)
- phu (phurba tashi): implicated via orthology, IEA based on PHO8 (Sce)
- Alp6 (Alkaline phosphatase 6): implicated via orthology, IEA based on PHO8 (Sce)
- Alp4 (Alkaline phosphatase 4): implicated via orthology, IEA based on PHO8 (Sce)
- Alp7 (Alkaline phosphatase 7): implicated via orthology, IEA based on PHO8 (Sce)
- Alp1 (Alkaline phosphatase 1): implicated via orthology, IEA based on PHO8 (Sce)
- Alp10 (Alkaline phosphatase 10): implicated via orthology, IEA based on PHO8 (Sce)
- Alp8 (Alkaline phosphatase 8): implicated via orthology, IEA based on PHO8 (Sce)
- Alp2 (Alkaline phosphatase 2): implicated via orthology, IEA based on PHO8 (Sce)
- Alp5 (Alkaline phosphatase 5): implicated via orthology, IEA based on PHO8 (Sce)
- Alp9 (Alkaline phosphatase 9): implicated via orthology, IEA based on PHO8 (Sce)
